Organism: Homo sapiens
Source: Enrichr library Rummagene kinases
Set type: gene sets mined from supplementary tables of open-access papers
Resource: https://rummagene.com/

Genes (31):
ABCA4 ADAM9 AIPL1 ATF6 CACNA2D4 CDHR1 CEP78 CERKL CNGA3 CNGB3 CNNM4 CRX GNAT2 GUCA1A GUCA1ANB-GUCA1A GUCY2D IFT81 KCNV2 PDE6C PDE6H PITPNM3 POC1B PROM1 PRPH2 RAB28
RDH5 RIMS1 RPGRIP1 SEMA4A TTLL5 UNC119

Set: PMC8961674-Table2.XLSX-Cone Or Cone-Rod dystrophy-Genes HS MAP3K14
Study: PMC8961674
